# multiple intestinal atresia

Organism: Rattus norvegicus
Source: Rat Genome Database disease ontology annotations
Evidence codes: ISO sequence orthology

An intestinal disease characterized by the presence of numerous atresic segments in the small and large intestines that has material basis in homozygous or compound heterozygous mutation in the TTC7A gene on chromosome 2p21.

Genes annotated directly (1):
- Ttc7a (tetratricopeptide repeat domain 7A): ISO from CTD; ISO from OMIM; ISO from ClinVar PMID:16199547

Identifier: DOID:14671
Synonyms: familial intestinal polyatresia syndrome; FIPA; gastrointestinal defects and immunodeficiency syndrome 1; GIDID1; MINAT; multiple gastrointestinal atresias
Parent terms: is a autosomal recessive disease; is a intestinal atresia; is a Gastrointestinal defects and immunodeficiency syndrome
